gut mesentery
Mus musculus, Alliance of Genome Resources curated wild-type expression

Identifier: EMAPA:32911
Parent terms: is a alimentary system mesentery; part of gut
Child terms with annotated genes: foregut mesentery (1); hindgut mesentery (21); midgut mesentery (15); gut dorsal mesentery (39); mesenteric lymph node (183)
Aspect: anatomical structure

Genes expressed here (32):
- Flt4 (FMS-like tyrosine kinase 4): (TS22, RNA in situ) PMID:9012504
- Lyve1 (lymphatic vessel endothelial hyaluronan receptor 1): (TS25, immunohistochemistry) PMID:18304521; (TS25, immunohistochemistry) PMID:24764452
- Zfpm2 (zinc finger protein, multitype 2): (TS23, RNA in situ) PMID:10330188; (TS19, RNA in situ) PMID:10330188
- Wnt11 (WNT family member 11): (TS22, RNA in situ) PMID:11429295; (TS20, RNA in situ) PMID:11429295
- Wnt4 (WNT family member 4): (TS22, RNA in situ) PMID:11429295; (TS20, RNA in situ) PMID:11429295
- Hlx (H2.0-like homeobox): (TS17, RNA in situ) PMID:8901056
- Prox1 (prospero homeobox 1): (TS25, immunohistochemistry) PMID:24764452; (TS26, immunohistochemistry) PMID:26079578; 2 more
- Slit2 (slit guidance ligand 2): (TS22, RNA in situ) PMID:10349621; (TS20, RNA in situ) PMID:10349621
- Sulf1 (sulfatase 1): (TS20, RNA in situ) PMID:20503373
- Tgfb3 (transforming growth factor, beta 3): (TS20, RNA in situ) PMID:2015789; (TS24, RNA in situ) PMID:2015789; 1 more
- Tmsb10 (thymosin beta 10): (TS20, RNA in situ) PMID:8925915
- Nkx3-2 (NK3 homeobox 2): (TS17, RNA in situ) PMID:9256352; (TS22, RNA in situ) PMID:9256352
- Pecam1 (platelet/endothelial cell adhesion molecule 1): (TS27, immunohistochemistry) PMID:26079578; (TS28, immunohistochemistry) PMID:27464987; 1 more
- Acta2 (actin alpha 2, smooth muscle, aorta): (TS26, immunohistochemistry) PMID:24764452
- Itga9 (integrin alpha 9): (TS26, immunohistochemistry) PMID:24764452
- Flrt1 (fibronectin leucine rich transmembrane protein 1): (TS22, RNA in situ) PMID:29031500
- Tgfb1 (transforming growth factor, beta 1): (TS17, immunohistochemistry) PMID:1811953
- Nfix (nuclear factor I/X): (TS22, RNA in situ) PMID:9056636
- Fras1 (Fraser extracellular matrix complex subunit 1): (TS22, immunohistochemistry) PMID:17240369
- Foxc2 (forkhead box C2): (TS26, immunohistochemistry) PMID:26079578
- Vegfc (vascular endothelial growth factor C): (TS22, RNA in situ) PMID:9012504
- Tie1 (tyrosine kinase with immunoglobulin-like and EGF-like domains 1): (TS25, immunohistochemistry) PMID:24764452
- Reln (reelin): (TS22, RNA in situ) PMID:9337136
- Emx2 (empty spiracles homeobox 2): (TS17, RNA in situ) PMID:1353865
- Sparcl1 (SPARC-like 1): (TS24, RNA in situ) PMID:9199668
- Frem1 (Fras1 related extracellular matrix protein 1): (TS22, immunohistochemistry) PMID:17240369
- Gask1b (golgi associated kinase 1B): (TS17, RNA in situ) PMID:18956345
- Tgfb2 (transforming growth factor, beta 2): (TS20, RNA in situ) PMID:2015789; (TS22, RNA in situ) PMID:2015789
- Qsox1 (quiescin Q6 sulfhydryl oxidase 1): (TS21, immunohistochemistry) PMID:18034316
- Barx1 (BarH-like homeobox 1): (TS19, RNA in situ) PMID:26057579; (TS17, RNA in situ) PMID:26057579
- Sfrp2 (secreted frizzled-related protein 2): (TS20, RNA in situ) PMID:9853965
- Sulf2 (sulfatase 2): (TS20, RNA in situ) PMID:20503373

Further genes annotated to more specific terms (236):
D1Pas1, Lama4, Pdpn, Atp6v0a4, Ypel3, Evi2b, Lrrfip1, Frmd5, Dnase1l2, Enpep, Rnf10, Ranbp2, Slc39a5, Ncoa1, Lta, Zfyve21, Cldn12, Fzd2, Il7, Ddrgk1, Cavin3, Gal, Trim59, Rln3, Abca3,
Vti1a, Rabl6, S100a10, Zhx3, Sgpl1, S100a1, Ddx39a, Dact1, Etfbkmt, Apln, Edn2, Pcdh18, Nr1h3, Tnfsf10, Msx2, Ppp4r2, Hspg2, Klf9, Penk, Ets1, Ube2g1, F13a1, Nmral1, Hoxd1, Tnpo2,
Fancc, Prdm1, Ptpn14, Lgi3, Nell2, Nxn, Bmp4, C1qtnf7, Pom121, Prg3, Bmi1, Dppa3, Trpc6, Shroom3, Tmem119, Ptma, Arih2, Hexim1, Tbx18, Alpl, Cyp7b1, Trim2, Arf1, Ar, Cd3e,
Dctn2, Trpc5, Fancg, Lum, Prkab1, Jtb, Isl1, Ap4e1, Dpm3, Prelp, Cdh2, Vps39, Lamtor1, Ptprc, Aldoa, Ube3c, Mat2a, AI837181, Ddx4, Casp8, Gpx1, Clspn, Thbd, Dbn1, Smim8,
Adgre1, Map3k8, Psmf1, Sycp3, Npsr1, Synm, Fam20a, Hbq1a, Rln1, Podn, Nkx2-3, Rufy3, Adcyap1r1, Afap1l2, Muc16, Tyms, Tdrp, Ccr6, Nfil3, Galp, Adam12, Coro1a, Ctnnb1, Rbp1, Tgm3,
Zbtb5, Lef1, Cd55b, Acvr1, Kif2c, Phpt1, Rbp4, Actg1, Ccnt2, Pigq, Frmd4b, Fanca, Cck, Nudt14, Zfp871, Reg2, Dazl, Nin, P2ry13, Orai1, Pitx2, Pin1, Ace, Amigo3, Tmem184b,
Mettl28, Rasd1, Sst, Msx1, Prr15l, Inpp5e, Cxcl12, Casc3, Myh10, Mpzl1, Vcan, Fzd4, Sacm1l, Ncoa5, Wt1, Ube2e2, Sik1, Osmr, Uts2, Aph1a, C9orf72, Tmub2, Gpr20, Zzef1, Parp11,
D030025E07Rik, Emg1, Caskin2, Bacc1, Rarb, Elmo3, Adam8, Ikzf3, Izumo1r, Igfbp7, Kit, Ube2j1, Cul1, Foxd3, Tatdn2, Erf, Pou5f1, Nsrp1, Thbs1, Adra2a, Arap1, Socs1, Sdc4, Cdkn1a, Atp13a2,
Fth1, Ikzf5, Snai2, Ccl9, Slc45a3, Itga2b, Oxtr, Ch25h, Rrm1, Inf2, Madcam1, Pum2, Arhgef15, Cdk9, Nup62, Cyp26a1, Il33, Slc2a2, Il6ra, Hbb-bh2, Ift43, Siglec1, Hsp90aa1, Wbp1l, Septin5,
Samd9l, Igsf9, Fut4, Fam241a, Cd34, Srsf11, Bcl7b, Axin2, Acsl5, Gna13, Crabp1
